GO term: histone H3R17 arginine deiminase activity
Species: Homo sapiens
Database: Gene Ontology annotations
Description: Catalysis of the reaction: H2O + histone H3 L-arginyl (position 17)= histone H3 L-citrullyl (position 17) + NH4+, resulting in histone H3 citrullination at position 17.
Identifier: GO:0140797
Synonyms: H3-R17 citrullination; histone H3-R17 arginine deiminase activity; histone-arginine deiminase activity (H3-R17 specific)
Parent terms: is a histone H3 arginine deiminase activity
Aspect: molecular function
Evidence codes: IDA direct assay

Genes annotated directly (1):
- PADI4 (peptidyl arginine deiminase 4): enables, IDA PMID:15339660; IDA PMID:15345777
